Phenotype: resistance to chemicals: decreased (acetylsalicylic acid)
Species: Saccharomyces cerevisiae S288C
Database: Saccharomyces Genome Database phenotype annotations
Parent terms: is a resistance to chemicals: decreased

Genes whose perturbation gives this phenotype (36):
- WHI2 (Whi2p): null, competitive growth PMID:32049589
- UBC12 (NEDD8-conjugating protein UBC12): null, competitive growth PMID:32049589
- SOD2 (superoxide dismutase SOD2): null, classical genetics, YPE medium PMID:14702403
- SND1 (Snd1p): null, competitive growth PMID:32049589
- STP4 (Stp4p): null, competitive growth PMID:32049589
- YLR280C: null, competitive growth PMID:32049589
- ECM31 (3-methyl-2-oxobutanoate hydroxymethyltransferase): null, competitive growth PMID:32049589
- LDH1 (triacylglycerol lipase): null, competitive growth PMID:32049589
- DCI1 (putative dodecenoyl-CoA isomerase DCI1): null, classical genetics PMID:32049589
- FSH2 (putative serine hydrolase): null, competitive growth PMID:32049589
- TIR4 (Tir4p): null, competitive growth PMID:32049589
- ALD5 (aldehyde dehydrogenase (NAD(P)(+)) ALD5): null, competitive growth PMID:32049589
- LYP1 (lysine permease): null, competitive growth PMID:32049589
- RPL27A (60S ribosomal protein eL27 RPL27A): null, competitive growth PMID:32049589
- ATG39 (Atg39p): null, competitive growth PMID:32049589
- PCH2 (Pch2p): null, competitive growth PMID:32049589
- SLG1 (Slg1p): null, competitive growth PMID:32049589
- CDA1 (chitin deacetylase CDA1): null, competitive growth PMID:32049589
- RAD33 (Rad33p): null, competitive growth PMID:32049589
- KIP1 (Kip1p): null, competitive growth PMID:32049589
- COR1 (ubiquinol--cytochrome-c reductase subunit COR1): null, competitive growth PMID:32049589
- SPH1 (Sph1p): null, competitive growth PMID:32049589
- SSO2 (syntaxin): null, competitive growth PMID:32049589
- MEC3 (Mec3p): null, competitive growth PMID:32049589
- BUD30 (Dubious open reading frame; unlikely to encode a functional protein, based on available experimental and comparative sequence data; not conserved in closely related Saccharomyces species; 96% of ORF overlaps the verified gene RPC53; diploid mutant displays a weak budding pattern phenotype in a systematic assay): null, competitive growth PMID:32049589
- WSC3 (Wsc3p): null, competitive growth PMID:32049589
- MGA2 (Mga2p): null, classical genetics PMID:32049589; null, competitive growth PMID:32049589
- FAU1 (5-formyltetrahydrofolate cyclo-ligase): null, competitive growth PMID:32049589
- IMH1 (Imh1p): null, competitive growth PMID:32049589
- ECI1 (dodecenoyl-CoA isomerase): null, competitive growth PMID:32049589
- COQ11 (ubiquinone biosynthesis protein COQ11): null, competitive growth PMID:32049589
- YLR294C: null, competitive growth PMID:32049589
- DCS1 (5'-(N(7)-methyl 5'-triphosphoguanosine)-(mRNA) diphosphatase): null, competitive growth PMID:32049589
- SOD1 (superoxide dismutase SOD1): null, classical genetics, YPE medium PMID:14702403
- YLR279W: null, competitive growth PMID:32049589
- BUD6 (formin-mediated actin nucleation enhancer): null, competitive growth PMID:32049589
